KM12
Homo sapiens, Enrichr library DepMap WG CRISPR Screens Broad CellLines 2019

Set type: genes whose CRISPR knockout reduces the fitness of a cancer cell line
Resource: https://depmap.org/

Genes (319):
AAAS, ABT1, ACAD9, ACD, ADSS2, AMFR, ANKRD11, AP1G2, AP3B1, AREL1, ARID2, ATOH7, ATP2B1, ATP5F1A, ATP5MG, ATP5PB, ATP5PF, ATP5PO, ATP6V0D1, BET1, BHLHA15, BIRC6, BTBD17, BTF3, C19orf25,
C1orf56, CA7, CAB39, CABP4, CAPS, CARS2, CASC3, CCDC102A, CD2BP2, CENPP, CEP152, CEP68, CEP97, CIAO2A, CLK2, CLPB, CLUH, COA5, COA6, COCH, COG7, COP1, COX10, COX11, COX16,
COX18, COX19, COX4I1, COX6A1, COX6B1, COXFA4, CPAMD8, CREBBP, CS, CTNNB1, CWC25, CYB5R4, CYP4F11, DARS2, DDN, DDX19B, DDX28, DDX39B, DERL2, DET1, DHX30, DIDO1, DLD, DLGAP3, DLST,
DMAC2, DMKN, DNAJA1, DNAJB12, DNAJC19, DNMT1, DPPA2, DPPA5, DTD2, DUSP4, DYRK1A, ECT2L, EED, EEF1E1, EIF4EBP1, EML2-AS1, ENSA, EP300, EPC1, EPC2, EXOC2, FABP5, FAM161B, FDX1, FECH,
FIS1, FLOT1, FTMT, GADD45GIP1, GML, GOLGA8N, GPATCH1, GPHRA, GPR137, GPR61, GTF2F1, GTF2I, GTPBP10, GTPBP8, H2AC14, H2BC10, H2BC15, H2BC21, H2BC3, H3-3B, H3C8, HAX1, HIKESHI, HOMER3, HS6ST1,
HSD11B1L, HSPA8, HYCC2, IBA57, IER3IP1, IGSF3, IRX3, ITGA4, KEAP1, KIF18B, KRTAP15-1, KRTAP5-9, KRTCAP2, LCN10, LIG3, LSM10, LTB4R2, LTBP3, LYPD2, MALSU1, MAPRE1, MCRS1, MDH2, MED31, MGAT1,
MIMS1, MINDY1, MINDY2, MPC2, MPZL1, MRM3, MRPL1, MRPL22, MRPL23, MRPL24, MRPL30, MRPL37, MRPL46, MRPL48, MRPS15, MRPS18C, MRPS2, MRPS28, MRPS30, MSRB1, MT2A, MTCH2, MTERF3, MTERF4, MTG1,
MTRNR2L1, MTRNR2L6, MTX2, MYCBP, MYG1, NDUFA10, NDUFA13, NDUFA9, NDUFAF1, NDUFAF4, NDUFB2, NDUFB3, NDUFB5, NDUFB7, NDUFB9, NDUFC1, NDUFC2, NDUFS1, NDUFS3, NDUFS7, NDUFS8, NDUFV1, NDUFV2, NEK6, NEUROG3,
NGRN, NIPBL, NME6, NOCT, NXT1, OGDH, OR4S1, OVGP1, PAGR1, PAICS, PARN, PBLD, PCED1B, PCIF1, PDE12, PEF1, PF4, PFDN4, PGLYRP1, PIP5K1A, PITRM1, PLEKHN1, PNISR, POLG, POLR2M,
PPME1, PPP1R13L, PRAMEF5, PRCC, PRKAA2, PRKACA, PRP4K, PRPF39, PSD4, PSME2, PSPC1, PTCD1, PTTG1, PYURF, RAB10, RBFA, RBM18, RBX1, RFC1, RHEB, RIF1, RNASEH1, RND1, RNF115, RNF41,
RPL13A, RPUSD3, RPUSD4, RREB1, SAMD4A, SAP130, SCNM1, SCO1, SCO2, SDHAF1, SET, SGPP1, SKI, SLAMF9, SLBP, SLC1A5, SLC20A1, SLC25A19, SLC2A1, SLC30A9, SLC35G6, SLC39A10, SLC47A1, SLC7A1, SNRPB2,
SNX27, SOX9, SP2, SP5, SREBF1, ST13, TADA2B, TAF6L, TEFM, TIMMDC1, TMEM127, TMEM167A, TMEM97, TMT1B, TOMM70, TRMT10C, TRNP1, TROAP, TRUB2, TSC2, TSC22D2, TTF1, TUBB4B, TUFM, TVP23C,
TWF1, UMPS, UQCC1, UQCC2, UQCR10, USE1, UXS1, VPS37C, VPS72, WARS2, WBP1L, WDR59, WRAP53, WRN, YME1L1, ZBTB7A, ZNF155, ZNF335, ZNF33B
